# Cytotoxic CD4+ T cell, Liver, Hepatocellular Carcinoma

Organism: Homo sapiens
Source: CellMarker 2.0
Tissue: Liver
Condition: Hepatocellular Carcinoma

Marker genes (3):
- GNLY (granulysin): review (PMID 35304295)
- NKG7 (natural killer cell granule protein 7): review (PMID 35304295)
- GZMB (granzyme B): review (PMID 35304295)

Cell Ontology: CL:0000934
Papers: Understanding initiation and progression of hepatocellular carcinoma through single cell sequencing. Biochimica et biophysica acta. Reviews on cancer 2022 (PMID 35304295)
